# midbrain roof plate

Organism: Mus musculus
Source: Alliance of Genome Resources curated wild-type expression
Aspect: anatomical structure
Further genes annotated only to more specific terms: 1649

Genes expressed here (150):
- Adcy1 (adenylate cyclase 1): (TS23, RNA in situ) PMID:17229090
- Adcy2 (adenylate cyclase 2): (TS23, RNA in situ) PMID:17229090
- Adcy8 (adenylate cyclase 8): (TS23, RNA in situ) PMID:17229090
- Aldh1l1 (aldehyde dehydrogenase 1 family, member L1): (TS20, immunohistochemistry) PMID:17111379
- Alk (anaplastic lymphoma kinase): (TS20, RNA in situ) PMID:16458083; (TS22, RNA in situ) PMID:16458083; 1 more
- Alkbh1 (alkB homolog 1, histone H2A dioxygenase): (TS19, RNA in situ) PMID:21072209
- Arnt (aryl hydrocarbon receptor nuclear translocator): (TS22, RNA in situ) PMID:8589438; (TS22, immunohistochemistry) PMID:8589438
- Asic4 (acid-sensing ion channel family member 4): (TS23, RNA in situ) PMID:21267068
- Barhl1 (BarH like homeobox 1): (TS20, RNA in situ) PMID:12175515
- Bhlhe23 (basic helix-loop-helix family, member e23): (TS21, RNA in situ) PMID:11863370
- Bmp6 (bone morphogenetic protein 6): (TS17, RNA in situ) PMID:1893873
- Bmpr1b (bone morphogenetic protein receptor, type 1B): (TS20, RNA in situ) PMID:7750489
- Brpf1 (bromodomain and PHD finger containing, 1): (TS20, knock-in reporter) PMID:24646517
- Cbx2 (chromobox 2): (TS21, RNA in situ) PMID:16786585
- Ccm2 (cerebral cavernous malformation 2): (TS22, RNA in situ) PMID:16455310
- Cdh1 (cadherin 1): (TS21, immunohistochemistry) PMID:1295725
- Cdh2 (cadherin 2): (TS20, immunohistochemistry) PMID:9240562
- Cdh8 (cadherin 8): (TS20, RNA in situ) PMID:9022055
- Cdk14 (cyclin dependent kinase 14): (TS22, RNA in situ) PMID:9547506
- Chd7 (chromodomain helicase DNA binding protein 7): (TS20, RNA in situ) PMID:16207732
- Crabp1 (cellular retinoic acid binding protein I): (TS17, immunohistochemistry) PMID:1966832; (TS17, RNA in situ) PMID:7780180
- Cux1 (cut-like homeobox 1): (TS20, RNA in situ) PMID:8840273
- Dach1 (dachshund family transcription factor 1): (TS20, RNA in situ) PMID:10502109
- Dchs2 (dachsous cadherin related 2): (TS20, RNA in situ) PMID:16059920
- Dclk1 (doublecortin-like kinase 1): (TS21, western) PMID:10533048
- Dclk2 (doublecortin-like kinase 2): (TS22, RNA in situ) PMID:18075264
- Ddx3x (DEAD box helicase 3, X-linked): (TS28, RNA in situ) PMID:8948440
- Dixdc1 (DIX domain containing 1): (TS21, RNA in situ) PMID:15857680
- Dlk2 (delta like non-canonical Notch ligand 2): (TS24, RNA in situ) PMID:30888503
- Dmbx1 (diencephalon/mesencephalon homeobox 1): (TS20, RNA in situ) PMID:12175515
- Eml4 (echinoderm microtubule associated protein like 4): (TS23, RNA in situ) PMID:17196341; (TS26, RNA in situ) PMID:17196341
- Emx2 (empty spiracles homeobox 2): (TS20, immunohistochemistry) PMID:9831645
- Epha7 (Eph receptor A7): (TS20, immunohistochemistry) PMID:10640695
- Ephb4 (Eph receptor B4): (TS24, RNA in situ) PMID:7478528
- Etv4 (ets variant 4): (TS20, RNA in situ) PMID:19544582
- Etv5 (ets variant 5): (TS20, RNA in situ) PMID:19544582
- Farp2 (FERM, RhoGEF and pleckstrin domain protein 2): (TS20, RNA in situ) PMID:12935915
- Fbln2 (fibulin 2): (TS22, RNA in situ) PMID:8850569
- Fgf15 (fibroblast growth factor 15): (TS27, RNA in situ) PMID:12915315; (TS24, RNA in situ) PMID:12915315; 5 more
- Fgf2 (fibroblast growth factor 2): (TS20, immunohistochemistry) PMID:11819092; (TS22, immunohistochemistry) PMID:11819092; 1 more
- Fgfbp1 (fibroblast growth factor binding protein 1): (TS24, immunohistochemistry) PMID:11819092; (TS20, immunohistochemistry) PMID:11819092
- Fgr (FGR proto-oncogene, Src family tyrosine kinase): (TS20, immunohistochemistry)
- Foxb1 (forkhead box B1): (TS20, knock-in reporter) PMID:9136764; (TS20, RNA in situ) PMID:9136764
- Foxe3 (forkhead box E3): (TS17, RNA in situ) PMID:10890982
- Foxi2 (forkhead box I2): (TS22, RNA in situ) PMID:16289364
- Fst (follistatin): (TS20, RNA in situ) PMID:7821227; (TS17, RNA in situ) PMID:7821227
- Fzd1 (frizzled class receptor 1): (TS17, RNA in situ) PMID:17582687; (TS20, RNA in situ) PMID:17582687
- Fzd10 (frizzled class receptor 10): (TS20, RNA in situ) PMID:17582687; (TS17, RNA in situ) PMID:17582687
- Fzd2 (frizzled class receptor 2): (TS17, RNA in situ) PMID:17582687; (TS20, RNA in situ) PMID:17582687
- Fzd3 (frizzled class receptor 3): (TS20, RNA in situ) PMID:17582687
- Fzd4 (frizzled class receptor 4): (TS20, RNA in situ) PMID:17582687
- Fzd7 (frizzled class receptor 7): (TS20, RNA in situ) PMID:17582687
- Fzd8 (frizzled class receptor 8): (TS20, RNA in situ) PMID:17582687
- Fzd9 (frizzled class receptor 9): (TS20, RNA in situ) PMID:17582687
- Gata2 (GATA binding protein 2): (TS19, RNA in situ) PMID:10357893; (TS17, RNA in situ) PMID:10357893
- Gata3 (GATA binding protein 3): (TS17, RNA in situ) PMID:10357893; (TS19, RNA in situ) PMID:10357893
- Gjd2 (gap junction protein, delta 2): (TS21, RNA in situ) PMID:11117498
- Gli3 (GLI-Kruppel family member GLI3): (TS20, RNA in situ) PMID:19298856
- Gpx3 (glutathione peroxidase 3): (TS22, RNA in situ) PMID:21948268
- Gsx1 (GS homeobox 1): (TS21, RNA in situ) PMID:25224259
- Gtf2ird1 (general transcription factor II I repeat domain-containing 1): (TS21, knock-in reporter) PMID:17239664
- Hes3 (hes family bHLH transcription factor 3): (TS20, RNA in situ) PMID:9152013
- Hmox1 (heme oxygenase 1): (TS20, immunohistochemistry) PMID:37480265
- Id2 (inhibitor of DNA binding 2): (TS20, RNA in situ) PMID:7637581
- Id3 (inhibitor of DNA binding 3): (TS19, RNA in situ) PMID:8989524; (TS20, RNA in situ) PMID:7547505
- Klf16 (Kruppel-like transcription factor 16): (TS20, RNA in situ) PMID:11744383
- Krit1 (KRIT1, ankyrin repeat containing): (TS22, RNA in situ) PMID:16455310
- Lgr5 (leucine rich repeat containing G protein coupled receptor 5): (TS17, RNA in situ) PMID:9920770
- Lhx1 (LIM homeobox protein 1): (TS21, RNA in situ) PMID:11567052; (TS20, RNA in situ) PMID:11567052; 1 more
- Lhx5 (LIM homeobox protein 5): (TS21, RNA in situ) PMID:11567052; (TS20, RNA in situ) PMID:11567052
- Lmcd1 (LIM and cysteine-rich domains 1): (TS20, RNA in situ) PMID:14516664
- Lmx1a (LIM homeobox transcription factor 1 alpha): (TS20, knock-in reporter) PMID:21440093; (TS17, knock-in reporter) PMID:21440093
- Lpar2 (lysophosphatidic acid receptor 2): (TS23, RNA in situ) PMID:21267068
- Lrba (LPS-responsive beige-like anchor): (TS23, RNA in situ) PMID:21267068
- Lyn (Lyn proto-oncogene, Src family tyrosine kinase): (TS20, immunohistochemistry)
- Mab21l1 (mab-21-like 1): (TS20, RNA in situ) PMID:10349626; (TS20, RNA in situ) PMID:10556287
- Mab21l2 (mab-21-like 2): (TS17, RNA in situ) PMID:10556287; (TS20, RNA in situ) PMID:10556287
- Mdk (midkine): (TS22, immunohistochemistry) PMID:7867507
- Med1 (mediator complex subunit 1): (TS21, RNA in situ) PMID:12270043
- Met (met proto-oncogene, receptor tyrosine kinase): (TS21, RNA in situ) PMID:23548689
- Mid1 (midline 1): (TS21, RNA in situ) PMID:20181585
- Mki67 (antigen identified by monoclonal antibody Ki 67): (TS20, immunohistochemistry) PMID:17111379
- Mllt3 (myeloid/lymphoid or mixed-lineage leukemia; translocated to, 3): (TS24, knock-in reporter) PMID:19000783; (TS21, knock-in reporter) PMID:19000783; 1 more
- Mrap (melanocortin 2 receptor accessory protein): (TS20, RNA in situ) PMID:12036298; (TS24, RNA in situ) PMID:12036298
- Msx3 (msh homeobox 3): (TS20, RNA in situ) PMID:8887328
- Myt1l (myelin transcription factor 1-like): (TS20, RNA in situ) PMID:24214099; (TS21, RNA in situ) PMID:24214099
- Necab2 (N-terminal EF-hand calcium binding protein 2): (TS21, RNA in situ) PMID:11641222
- Neurod1 (neurogenic differentiation 1): (TS21, RNA in situ) PMID:20058311
- Nfat5 (nuclear factor of activated T cells 5): (TS25, immunohistochemistry) PMID:11934689
- Nme1 (NME/NM23 nucleoside diphosphate kinase 1): (TS17, RNA in situ) PMID:17033939
- Notch1 (notch 1): (TS21, RNA in situ) PMID:15882997; (TS21, immunohistochemistry) PMID:15882997
- Notch2 (notch 2): (TS19, knock-in reporter) PMID:12242712; (TS17, knock-in reporter) PMID:10393120
- Notch3 (notch 3): (TS21, RNA in situ) PMID:15882997
- Nr1d2 (nuclear receptor subfamily 1, group D, member 2): (TS20, RNA in situ) PMID:9620453
- Nrp2 (neuropilin 2): (TS21, RNA in situ) PMID:20006658
- Olfm1 (olfactomedin 1): (TS20, RNA in situ) PMID:15927402
- Oprd1 (opioid receptor, delta 1): (TS25, RNA in situ) PMID:9502813
- Oprm1 (opioid receptor, mu 1): (TS21, RNA in situ) PMID:9502813
- Otx2 (orthodenticle homeobox 2): (TS21, RNA in situ) PMID:20181585; (TS20, immunohistochemistry) PMID:9831645; 1 more
- Pax3 (paired box 3): (TS20, RNA in situ) PMID:8787761; (TS17, RNA in situ) PMID:12086465
- Pax7 (paired box 7): (TS21, RNA in situ) PMID:1982921
- Pcp4l1 (Purkinje cell protein 4-like 1): (TS20, RNA in situ) PMID:15053978; (TS22, RNA in situ) PMID:15053978
- Pdcd10 (programmed cell death 10): (TS22, RNA in situ) PMID:16455310
- Pde10a (phosphodiesterase 10A): (TS23, RNA in situ) PMID:21267068
- Postn (periostin, osteoblast specific factor): (TS20, immunohistochemistry) PMID:18040074; (TS21, immunohistochemistry) PMID:18040074
- Pou2f2 (POU domain, class 2, transcription factor 2): (TS20, RNA in situ) PMID:1550677
- Pou4f1 (POU domain, class 4, transcription factor 1): (TS20, immunohistochemistry) PMID:10414983
- Prune1 (prune exopolyphosphatase): (TS17, RNA in situ) PMID:17033939
- Ptn (pleiotrophin): (TS22, immunohistochemistry) PMID:7867507
- Ring1 (ring finger protein 1): (TS21, RNA in situ) PMID:16786585
- Rmst (rhabdomyosarcoma 2 associated transcript (non-coding RNA)): (TS20, RNA in situ) PMID:20062813; (TS19, RNA in situ) PMID:20062813
- Rnaset2a (ribonuclease T2A): (TS23, RNA in situ) PMID:21267068
- Rnaset2b (ribonuclease T2B): (TS23, RNA in situ) PMID:21267068
- Rnf166 (ring finger protein 166): (TS24, RNA in situ) PMID:33130818; (TS26, RNA in situ) PMID:33130818
- Rnf2 (ring finger protein 2): (TS21, RNA in situ) PMID:16786585
- Robo3 (roundabout guidance receptor 3): (TS20, RNA in situ) PMID:14678835; (TS17, RNA in situ) PMID:14678835; 1 more
- Rspo1 (R-spondin 1): (TS17, RNA in situ) PMID:17035101; (TS20, RNA in situ) PMID:14732490
- Rspo2 (R-spondin 2): (TS23, RNA in situ) PMID:21267068
- Rspo3 (R-spondin 3): (TS23, RNA in situ) PMID:17035101
- S100a10 (S100 calcium binding protein A10 (calpactin)): (TS23, RNA in situ) PMID:21267068
- S1pr1 (sphingosine-1-phosphate receptor 1): (TS21, RNA in situ) PMID:12401212
- Sema3f (sema domain, immunoglobulin domain (Ig), short basic domain, secreted, (semaphorin) 3F): (TS21, RNA in situ) PMID:20006658
- Shox2 (SHOX homeobox 2): (TS20, RNA in situ) PMID:25528224
- Slit2 (slit guidance ligand 2): (TS21, RNA in situ) PMID:10349621; (TS19, RNA in situ) PMID:10349621
- Smad2 (SMAD family member 2): (TS23, RNA in situ) PMID:21267068
- Sorcs1 (sortilin-related VPS10 domain containing receptor 1): (TS20, RNA in situ) PMID:11201086
- Sox14 (SRY (sex determining region Y)-box 14): (TS19, RNA in situ) PMID:10723729
- Srgap1 (SLIT-ROBO Rho GTPase activating protein 1): (TS21, RNA in situ) PMID:19137586
- Srgap2 (SLIT-ROBO Rho GTPase activating protein 2): (TS19, RNA in situ) PMID:19137586; (TS21, RNA in situ) PMID:19137586; 1 more
- Srgap3 (SLIT-ROBO Rho GTPase activating protein 3): (TS21, RNA in situ) PMID:19137586; (TS19, RNA in situ) PMID:19137586; 1 more
- Sulf2 (sulfatase 2): (TS17, knock-in reporter) PMID:17593974; (TS19, knock-in reporter) PMID:17593974
- Suz12 (SUZ12 polycomb repressive complex 2 subunit): (TS20, RNA in situ) PMID:19535498
- Tal1 (T cell acute lymphocytic leukemia 1): (TS21, RNA in situ) PMID:9931488
- Tal2 (T cell acute lymphocytic leukemia 2): (TS21, RNA in situ) PMID:9931488
- Tcf7l2 (transcription factor 7 like 2, T cell specific, HMG box): (TS23, RNA in situ) PMID:9880534; (TS21, RNA in situ) PMID:9880534; 2 more
- Tenm2 (teneurin transmembrane protein 2): (TS23, RNA in situ) PMID:12915301
- Tfap2a (transcription factor AP-2, alpha): (TS21, RNA in situ) PMID:7555706
- Tfap2b (transcription factor AP-2 beta): (TS21, RNA in situ) PMID:7555706
- Tfap2d (transcription factor AP-2, delta): (TS20, RNA in situ) PMID:14572467
- Tmem14c (transmembrane protein 14C): (TS23, RNA in situ) PMID:21267068
- Tpbg (trophoblast glycoprotein): (TS22, immunohistochemistry) PMID:15977177
- Ttc6 (tetratricopeptide repeat domain 6): (TS23, RNA in situ) PMID:21267068
- Tub (TUB bipartite transcription factor): (TS21, RNA in situ) PMID:9700199; (TS24, RNA in situ) PMID:9700199; 1 more
- Ube3b (ubiquitin protein ligase E3B): (TS20, RNA in situ) PMID:23200864
- Vcan (versican): (TS21, immunohistochemistry) PMID:26385570
- Wnt1 (WNT family member 1): (TS22, RNA in situ) PMID:37298722; (TS19, RNA in situ) PMID:37298722; 4 more
- Yes1 (YES proto-oncogene 1, Src family tyrosine kinase): (TS20, immunohistochemistry)
- Zbtb16 (zinc finger and BTB domain containing 16): (TS20, RNA in situ) PMID:7623123
- Zic2 (zinc finger protein of the cerebellum 2): (TS17, immunohistochemistry) PMID:12799086
- Zic4 (zinc finger protein of the cerebellum 4): (TS17, RNA in situ) PMID:15895369

Identifier: EMAPA:16981
Parent terms: is a brain roof plate; part of midbrain
Child terms with annotated genes: tectum (1728)
